Breast Cancer_Mammary Gland Tissue_GSE2429
Homo sapiens, Harmonizome dataset GEO Signatures of Differentially Expressed Genes for Diseases

Study: GSE2429
Link: http://www.ncbi.nlm.nih.gov/geo/query/acc.cgi?acc=GSE2429
Set type: disease perturbation
Association: gene-disease associations by differential expression of gene following disease perturbation
Measurement: gene expression by microarray

Increased expression (300):
LARS2, COPB1, MPRIP, MRPL39, ARL5A, SMAD2, GTF2E2, ARID4B, SLC2A1, SNTA1, SIGLEC7, EAPP, ITSN1, OSBPL3, GSTO1, GALNT1, BMAL2, FSTL1, RAB22A, GPATCH4, MPP1, RNF138, SCNM1, KIR2DS5, CEP63,
CMC4, IRAK1, SBF1, BCAS2, CLEC1A, DNAJA1, SNX3, NDUFS1, CD200, BLM, R3HDM2, TRIM32, SRPRB, GTF2A2, PGPEP1, SPINK2, PITPNC1, ALOX15, MAPKAPK3, SRSF3, PWP1, GNG5, AASDHPPT, LTA4H, TPK1,
TCFL5, ADAMTSL3, PPP2R3C, TUBB, CHD1, TM6SF1, POLE2, CDK7, GPR132, SLC31A2, MAPKAP1, GORASP2, XPOT, SRP72, PDE10A, UBE2Z, ZNF267, GGNBP2, NCKAP1L, RPAP3, NCAPD2, RTRAF, PIPOX, RAD17, OPN3,
LAX1, RNMT, GDF2, LHFPL2, SYNCRIP, LACTB2, KIN, ZC3H3, CYC1, CYTH4, ADAP2, ZFR, B4GALT5, ZC3H7B, MAP3K5, NDUFA9, DNAJB5, PRDX4, NEK7, HDAC9, IKBKE, ZNF586, FCGR3B, AP3S1, ZNF646,
DNAJC9, LONRF3, PSMD14, CHMP2B, YEATS2, CDC23, CTBS, HSPA14, PPP2R5C, ACBD3, LPAR1, RAB32, OSTM1, KIF2C, WASHC3, STIL, PIGB, PLEKHJ1, CAST, NRP2, RHOF, GRSF1, NRAS, TRIP4, GPRC5D,
SH3GLB1, TGS1, CIT, USP16, TADA2A, SULT2A1, CIAO1, MDH1, SLC4A1AP, P4HA1, CARD8, OGFOD1, RGS19, CD209, OR10H3, KCNJ5, MRPS22, GPR52, PPP1CC, RWDD1, FZD9, HEATR3, COPS3, DMXL2, HAPLN1,
PRDM11, S100PBP, HIVEP1, GNAI3, PABPC3, MEX3D, NFATC1, CNOT1, USP25, TOMM40, ACTR2, NCK1, SEC31A, CEP76, ALDH18A1, PDIA5, ATP5MC3, PRCP, UBA7, STAU2, CH25H, EXOSC8, INHBC, SRP19, MIER2,
CD6, CUL5, MGAT2, TXNDC9, FBXW2, RAB9A, VPREB3, STRAP, TAS2R16, VDAC3, PDSS1, NSMAF, KLRG1, TDRD7, SLCO1B1, USP5, FNDC4, NME4, ERP44, F5, RAB2A, DLEC1, GMFB, RAB8B, KLF3,
VRK1, SYNE3, MCL1, CSNK1G3, TPRKB, DYRK2, SENP5, C1QL1, SLC26A6, RAB28, MMUT, SEC22B, ARL6IP5, S100A12, SKAP1, HYPK, SPSB1, GET3, CACNA1F, DDOST, SFT2D2, RFX5, RASSF2, RPS6KA2, SERINC5,
KIF15, HMGCS1, SYNJ1, CNNM2, ZWILCH, NOL7, PTCD3, MOSPD1, URB2, MBNL1, CACYBP, TCEA1, AP1S2, OR1F1, ACO1, WDR12, FANCA, MTR, UBE2A, TESPA1, SEC24D, MN1, PHF20, FGD6, NDUFV2,
KDELR2, TEX10, CHMP3, FMO1, CLPP, ARMC7, CHSY1, TIMM8B, DAAM2, ORAI2, STAP1, EXOC4, VIM, ASH2L, MAP3K10, PDCD5, MAF, COPS8, CKAP4, RAD23A, SRP14, NUCLEOLIN, ACP1, DHRS1, ENTPD3,
TCF20, MMP16, BTG3, CCDC85B, MAPK1IP1L, KXD1, CYP2C19, PXK, TFG, RAB35, UQCRB, HPD, DENND3, USP6NL, GOLGA7, NCK2, TAAR5, PIN4, WSB2, NECTIN3, VRK2, PPP3CA, ENTPD1, UNC13B, TMEM39A

Decreased expression (300):
KEAP1 YWHAQ ING4 ATG4B PDS5B COPS7B PUM1 OAZ1 HMGN1 ST14 POLR2I GABARAP RBPMS ZNF410 MPHOSPH10 TTC36 STUB1 LUC7L2 MATR3 KATNBL1 H1-0 UBP1 ZNF671 PGRMC2 SMNDC1
UBXN1 POLR2D SARS1 ZNF274 PLXNA1 UNC119 CD151 CBR3 FAM174B FLII ECH1 BAG1 CHMP4A BLCAP NPFF TRIM28 PTPRU TTLL5 NUP98 EPHX1 NGRN PALB2 PELP1 LPCAT3 SOX13
DDB2 STK25 CD2BP2 COX11 GSTK1 CD81 TSC1 MPG DCP2 STAT6 PIGG NME7 DIDO1 TBCC HNRNPM KCTD2 AUP1 NFE2L1 LYRM1 WDTC1 ZNF580 DIABLO BCR CUL2 DTX2P1-UPK3BP1-PMS2P11
AARS1 NRDC GMEB2 CPSF4 ZNF304 ATMIN BST2 DOP1A USP7 MED22 RAB5B MAGOH GATA3 ARRB1 PARP3 DDAH2 RGS5 NPTN PIEZO1 DCAF6 RAB17 CRTAP PGAP3 SNX15 CDKN1B
SUPT6H TEAD3 CXXC1 PJA1 ARFGAP2 CTNNBIP1 RNF167 NSFL1C TLE2 BRD4 MRPS18A PPP1R7 KIF13B PGAP2 CDH3 KDM2A RHOT2 RNPEP PSMD4 TM2D3 AFG3L2 CPSF7 GABARAPL2 BRWD1 REEP5
SLC38A10 EXOC7 SLC75A1 TLK2 ANKRD27 DNAJC8 RBM4B STAP2 CENPT MCF2L IRGQ IRX5 INTS15 ATP1A1 BSDC1 CBX7 SLC39A6 HIC2 HSPBP1 ZBTB3 TJAP1 NFYA INPP5F CUL9 CLN3
TPBG ZFAND6 BRD2 MADD SPRN CCS GFOD1 TSKU ZNF185 EFHC1 PCGF2 SENP6 ELOVL5 VEZF1 S100B GTF2H5 ANKZF1 UTP14C NDUFA2 VRK3 DRC5 ADD1 CHMP2A RPA1 BCKDHA
NME3 KDM5B ERCC5 AHSA1 CDC34 PEBP1 CES2 UBTF ZNF135 KLC1 PCYT2 NPAS2 AKT1 PDE4A COMMD4 MFAP1 EDF1 E2F6 SCAMP5 NGDN ACADVL GON4L FIS1 ST6GALNAC2 CHPT1
ARGLU1 ARHGAP10 SAMM50 ZNF232 THADA CPT1B RBM28 SIAH1 RBM10 NUP133 AUTS2 MEN1 ZNF592 IQCE AFTPH CDK18 PSMD8 DDB1 COX7CP1 SERPINA3 ZBTB5 IDH3B HBG2 MRPL49 RANBP10
SFN COPS6 CYP4B1 SPG7 SLK CCDC40 SLC29A1 SPATA6 GMNN ITPA LIMK2 CAPN3 THUMPD2 FKBP2 DMTF1 HDAC1 ZHX2 SLC13A3 ADIPOR2 AATF TALDO1 SIRT1 PSMC5 CTSF SKIC2
RETREG2 AMOTL2 SRF TMEM160 RMND5B TBC1D16 NACC2 SPAG16 YY1AP1 CCNT2 DZIP3 GABPB1 TBC1D9 HNRNPC H2BC12 NHP2 INPPL1 PTBP2 PRPF38B PPP1R26 DDX46 IFT46 ACAA1 KDM6B TOB1
PLAT FBXO42 C2orf68 APOC3 BTF3P13 NISCH TAF11 ZNF606 SPSB3 FAM20B COG4 CNPPD1 AIRIM ZSCAN18 SSNA1 MUM1 PDLIM1 GLCE LSR ERCC1 BAG6 LONP1 SNAPC3 DCAF8 ALDH8A1
